Organism: Rattus norvegicus
Source: Gene Ontology annotations
Aspect: biological process
Evidence codes: IBA biological aspect of ancestor; IEA electronic annotation; ISO sequence orthology

Genes annotated directly (5):
- Hprt1 (hypoxanthine phosphoribosyltransferase 1): involved in, IBA; IEA; ISO
- Ampd2 (adenosine monophosphate deaminase 2): involved in, IEA; ISO
- Aprt (adenine phosphoribosyl transferase): involved in, ISO
- Ampd1 (adenosine monophosphate deaminase 1): involved in, IEA; ISO
- Ampd3 (adenosine monophosphate deaminase 3): involved in, IEA; ISO

GO term: IMP salvage
Any process which produces inosine monophosphate from derivatives of it, without de novo synthesis.
Identifier: GO:0032264
Parent terms: is a IMP biosynthetic process; is a purine ribonucleotide salvage
